microRNA set: cardiac right atrium morphogenesis (GO:0003213)
Species: Rattus norvegicus
Database: miEAA, GO Annotations indirect mature

microRNAs (2):
- rno-miR-34a-3p
- rno-miR-34a-5p
